Organism: Homo sapiens
Source: Gene Ontology annotations
Aspect: biological process
Evidence codes: IBA biological aspect of ancestor; IEA electronic annotation

Genes annotated directly (1):
- SLC31A1 (solute carrier family 31 member 1): involved in, IEA; IBA

Genes annotated directly: involved in, IEA (4):
- SLC11A2 (solute carrier family 11 member 2)
- SLC31A2 (solute carrier family 31 member 2)
- SLC39A11 (solute carrier family 39 member 11)
- SLC46A3 (solute carrier family 46 member 3)

Further genes annotated to more specific terms (3):
ATP7A, ATOX1, ATP7B

GO term: copper ion transmembrane transport
The directed movement of copper cation across a membrane.
Identifier: GO:0035434
Synonyms: copper cation transmembrane transport; copper ion membrane transport
Parent terms: is a copper ion transport; is a monoatomic cation transmembrane transport
Child terms with annotated genes: plasma membrane copper ion transport (1); copper ion export (3)
